GO term: regulation of cell junction assembly
Species: Sus scrofa
Database: Gene Ontology annotations
Description: Any process that modulates the frequency, rate or extent of cell junction assembly.
Identifier: GO:1901888
Parent terms: is a regulation of cellular component biogenesis; is a regulation of cellular component organization
Regulates: regulates cell junction assembly
Child terms with annotated genes: regulation of synapse assembly (91); regulation of cell-substrate junction assembly (34); negative regulation of cell junction assembly (15); positive regulation of cell junction assembly (46); regulation of gap junction assembly (5); regulation of bicellular tight junction assembly (11)
Aspect: biological process
Evidence codes: IBA biological aspect of ancestor; IEA electronic annotation

Genes annotated directly (3):
- ROCK1 (Rho associated coiled-coil containing protein kinase 1): involved in, IBA
- RAP1A (RAP1A, member of RAS oncogene family): involved in, IEA
- RAPGEF2 (Rap guanine nucleotide exchange factor 2): involved in, IEA

Further genes annotated to more specific terms (141):
ABL1, ACE, ACE2, ACTG1, AGT, APOD, APP, ARHGAP32, ARHGAP33, ARHGAP4, ARHGEF15, CARMIL3, CASKIN1, CBLN1, CCDC141, CLSTN2, CLSTN3, CPEB3, CRB3, CRTAC1, CTNNB1, CUL5, CUX2, DAPK3, DCX,
DLC1, DLG5, DMTN, DOCK10, DUSP22, DUSP3, EFNA5, EIF4G1, EPHA2, EPHA7, EPHB1, EPHB2, EPHB3, F11R, FERMT2, FZD1, GCG, GDF2, GHRL, GNA13, GPC4, GPRASP3, GREM1, GRID2, HRG,
ICAM5, IL1RAP, IL1RAPL1, IL1RAPL2, IQSEC1, IQSEC2, IRX3, ITGB1BP1, KDR, LDB1, LHFPL4, LIMCH1, LIN7A, LIN7B, LOC102166225, LRFN4, LRFN5, LRP4, LRRC4B, LRRTM3, LSAMP, MACF1, MAP1B, MARK1, MDGA1,
MYCBP2, MYO1C, NAE1, NEDD8, NEGR1, NEURL1, NLGN1, NPHP1, NRP1, NTM, NTNG2, OGT, OPCML, OSBPL3, PDZD11, PEAK1, PHLDB2, PPM1F, PPP1R9B, PRICKLE1, PRKCA, PRKCH, PTK2B, PTPN13, PTPRJ,
RAB17, RAB40C, RAC3, RAP2A, RHOD, RNF7, RTN4, RTN4R, S1PR2, SDC2, SEMA4A, SEMA4C, SEMA4D, SETD5, SLITRK1, SLITRK2, SLITRK3, SLITRK4, SLITRK5, SLITRK6, SNAI1, SNAI2, SNCA, SRGAP1, SRGAP2,
SRGAP3, SRPX2, SYNDIG1, TBX5, TEK, THY1, TNF, TSC1, UBE2M, UBE3B, VCL, VEGFA, VSTM5, WNT3A, WNT5A, WNT7A
